# WNT3A

Organism: Homo sapiens
Source: miEAA, miRTarBase mature

microRNAs (8):
hsa-miR-181a-5p hsa-miR-128-1-5p hsa-miR-491-5p hsa-miR-103a-3p hsa-miR-132-3p hsa-miR-16-5p hsa-miR-15a-5p hsa-miR-128-3p
